Set: IKBKB
Organism: Homo sapiens
Source: Enrichr library KEA 2015
Set type: substrates of a kinase
Resource: http://amp.pharm.mssm.edu/Enrichr

Genes (25):
- BBC3 (BCL2 binding component 3)
- BCL10 (BCL10 immune signaling adaptor)
- CDKN2A (cyclin dependent kinase inhibitor 2A)
- CYLD (CYLD lysine 63 deubiquitinase)
- DOK1 (docking protein 1)
- FOS (Fos proto-oncogene, AP-1 transcription factor subunit)
- FOXO3 (forkhead box O3)
- IKBKB (inhibitor of nuclear factor kappa B kinase subunit beta)
- IKBKG (inhibitor of nuclear factor kappa B kinase regulatory subunit gamma)
- IRF3 (interferon regulatory factor 3)
- IRF5 (interferon regulatory factor 5)
- IRS1 (insulin receptor substrate 1)
- MAP3K8 (mitogen-activated protein kinase kinase kinase 8)
- NCOA3 (nuclear receptor coactivator 3)
- NFKB1 (nuclear factor kappa B subunit 1)
- NFKBIA (NFKB inhibitor alpha)
- NFKBIB (NFKB inhibitor beta)
- REL (REL proto-oncogene, NF-kB subunit)
- RELA (RELA proto-oncogene, NF-kB subunit)
- RELB (RELB proto-oncogene, NF-kB subunit)
- RPS3 (ribosomal protein S3)
- SNAP23 (synaptosome associated protein 23)
- TP63 (tumor protein p63)
- TSC1 (TSC complex subunit 1)
- ZC3H12A (zinc finger CCCH-type containing 12A)
